PMC11274312__F6
Homo sapiens, Harmonizome dataset PFOCR Pathway Figure Associations 2024

PPI network of the DEGs in immune-related pathways (Pathway Figure Optical Character Recognition, )

Study: PMC11274312
Link: https://pfocr.wikipathways.org/figures/PMC11274312__F6.html
Set type: pathway
Association: protein-pathway associations extracted from figures in published literature
Measurement: association by literature curation

Genes (19):
PRF1 CD27 CD4 PPBP GZMB CD3G CD28 CXCR3 LAT STAT4 ICOS CTLA4 TBX21 PDCD1 CD3E ITK CD3D LCK CD8A
